# motile cilium assembly

Organism: Caenorhabditis elegans
Source: Gene Ontology annotations
Aspect: biological process
Evidence codes: IGI genetic interaction

The aggregation, arrangement and bonding together of a set of components to form a motile cilium.

Genes annotated directly (2):
- arl-13 (ADP-ribosylation factor-like protein 13B): acts upstream of or within, IGI with K04F10.2 PMID:26714646
- K04F10.2 (Protein KATNIP homolog): acts upstream of or within, IGI with arl-13 PMID:26714646

Further genes annotated to more specific terms (2):
cfap-20, dhc-3

Identifier: GO:0044458
Parent terms: is a cilium assembly
Child terms with annotated genes: sperm flagellum assembly (2)
